Organism: Homo sapiens
Source: MSigDB 2026.2.Hs, GO biological process

Members (32):
- ABCC8 (ATP binding cassette subfamily C member 8)
- ASCL2 (achaete-scute family bHLH transcription factor 2)
- CERS2 (ceramide synthase 2)
- CHRM1 (cholinergic receptor muscarinic 1)
- CREB1 (cAMP responsive element binding protein 1)
- DICER1 (dicer 1, ribonuclease III)
- E2F1 (E2F transcription factor 1)
- GFAP (glial fibrillary acidic protein)
- HES1 (hes family bHLH transcription factor 1)
- IDH2 (isocitrate dehydrogenase (NADP(+)) 2)
- IL1B (interleukin 1 beta)
- IL6 (interleukin 6)
- LTA (lymphotoxin alpha)
- LYN (LYN proto-oncogene, Src family tyrosine kinase)
- MIR125B1 (microRNA 125b-1)
- MIR146A (microRNA 146a)
- MIR221 (microRNA 221)
- MIR222 (microRNA 222)
- MYB (MYB proto-oncogene, transcription factor)
- NEGR1 (neuronal growth regulator 1)
- NOTCH1 (notch receptor 1)
- PLAG1 (PLAG1 zinc finger)
- PPP1CC (protein phosphatase 1 catalytic subunit gamma)
- PRKCH (protein kinase C eta)
- PRKCI (protein kinase C iota)
- RNF10 (ring finger protein 10)
- SKI (SKI proto-oncogene)
- SLC7A5 (solute carrier family 7 member 5)
- SOX10 (SRY-box transcription factor 10)
- SOX11 (SRY-box transcription factor 11)
- TNF (tumor necrosis factor)
- TSPO (translocator protein)

Set: GOBP_REGULATION_OF_GLIAL_CELL_PROLIFERATION
regulation of glial cell proliferation
Exact source: GO:0060251
